AS8
Caenorhabditis elegans, Alliance of Genome Resources curated wild-type expression

Ventral cord motor neuron, innervates dorsal muscles, no ventral counterpart

Identifier: WBbt:0003908
Parent terms: is a ventral cord neuron; is a AS neuron

Genes expressed here (31):
- ace-2 (Carboxylic ester hydrolase): (Nematoda Life Stage, in situ reporter) PMID:26705699
- ceh-100 (Homeobox domain-containing protein): (L4 larva Ce, expression assay) PMID:32814896
- ceh-18 (Homeobox protein ceh-18;POU domain protein): (L4 larva Ce, in situ reporter) PMID:32814896
- ceh-20 (Homeobox protein ceh-20): (L4 larva Ce, expression assay) PMID:32814896
- ceh-21 (Homeobox protein ceh-21): (L4 larva Ce, in situ reporter) PMID:32814896
- ceh-30 (Homeobox protein ceh-30): (L4 larva Ce, in situ reporter) PMID:32814896
- ceh-38 (Homeobox protein ceh-38;One cut domain family member): (L4 larva Ce, in situ reporter) PMID:32814896
- ceh-39 (Homeobox protein ceh-39): (L4 larva Ce, in situ reporter) PMID:32814896
- ceh-41 (Homeobox domain-containing protein): (L4 larva Ce, in situ reporter) PMID:32814896
- ceh-44 (Homeobox protein cut-like ceh-44): (L4 larva Ce, expression assay) PMID:32814896
- ceh-48 (One cut domain family member): (L4 larva Ce, in situ reporter) PMID:32814896
- ceh-58 (Homeobox domain-containing protein): (L4 larva Ce, expression assay) PMID:32814896
- ceh-74 (Homeobox domain-containing protein): (L4 larva Ce, in situ reporter) PMID:32814896
- ceh-82 (Homeobox domain-containing protein): (L4 larva Ce, in situ reporter) PMID:32814896
- ceh-88 (Homeobox domain-containing protein): (L4 larva Ce, in situ reporter) PMID:32814896
- ceh-89 (Homeodomain-only protein): (L4 larva Ce, expression assay) PMID:32814896
- cho-1 (High-affinity choline transporter 1): (Nematoda Life Stage, in situ reporter) PMID:26705699
- coq-8 (Atypical kinase coq-8, mitochondrial): (Nematoda Life Stage, in situ reporter) PMID:16412698
- lin-39 (Homeobox protein lin-39): (L4 larva Ce, in situ reporter) PMID:32814896; (Nematoda Life Stage, expression assay) PMID:31902393; 1 more
- lin-41 (Protein lin-41): (Nematoda Life Stage, expression assay) PMID:35622497
- mab-5 (Homeobox protein mab-5): (L4 larva Ce, in situ reporter) PMID:32814896; (Nematoda Life Stage, in situ reporter) PMID:35226663
- nsy-7 (Transcription factor nsy-7): (L4 larva Ce, in situ reporter) PMID:32814896
- unc-17 (Vesicular acetylcholine transporter unc-17): (Nematoda Life Stage, in situ reporter) PMID:26705699
- unc-3 (Transcription factor unc-3): (Nematoda Life Stage, expression assay) PMID:31902393
- unc-4 (Homeobox protein unc-4): (L4 larva Ce, expression assay) PMID:32814896
- unc-53 (Adapter protein unc-53;Calponin-homology (CH) domain-containing protein): (Nematoda Life Stage, in situ reporter) PMID:12091307
- unc-55 (Nuclear hormone receptor unc-55): (Nematoda Life Stage, in situ reporter) PMID:23376536
- unc-62 (Homeobox protein unc-62): (L4 larva Ce, in situ reporter) PMID:32814896
- unc-8 (Degenerin unc-8): (Nematoda Life Stage, in situ reporter) PMID:33378642
- zag-1 (Zinc finger E-box-binding homeobox protein zag-1): (L4 larva Ce, in situ reporter) PMID:32814896
- zfh-2 (Zinc Finger and Homeobox;Zinc finger homeobox protein 4;Zinc finger protein): (L4 larva Ce, expression assay) PMID:32814896
